UGT2B7 (Homo sapiens): relations recorded in curated interaction databases

UGT2B7 interacts with ACAA1 (IntAct) [PMID 24366439]; ACAA2 (IntAct) [PMID 24366439]; ACTN4 (IntAct) [PMID 24366439]; APMAP (IntAct) [PMID 24366439]; ATP5F1D (IntAct) [PMID 24366439]; ATP5MG (IntAct) [PMID 24366439]; BCAP31 (IntAct) [PMID 24366439]; CEPT1 (IntAct) [PMID 24366439]; CYB5R3 (IntAct) [PMID 24366439]; CYP1A2 (IntAct) [PMID 24366439]; CYP3A4 (IntAct/BioGRID/HPRD) [PMID 15486048, 15611481, 19158361, 24366439]; CYP4F2 (IntAct) [PMID 24366439]; DDOST (IntAct) [PMID 24366439]; ERP29 (IntAct) [PMID 24366439]; GABRA3 (IntAct/BioGRID) [PMID 21988832]; GALNT10 (IntAct) [PMID 24366439]; H2BC10 (IntAct) [PMID 24366439]; H2BC4 (IntAct) [PMID 24366439]; H2BC6 (IntAct) [PMID 24366439]; H2BC7 (IntAct) [PMID 24366439]; H2BC8 (IntAct) [PMID 24366439]; LRRC59 (IntAct) [PMID 24366439]; MAOB (IntAct) [PMID 24366439]; MOGS (IntAct) [PMID 24366439]; MPC2 (IntAct) [PMID 24366439].
UGT2B7 interacts with MTTP (IntAct) [PMID 24366439]; MYH11 (IntAct) [PMID 24366439]; NDUFA9 (IntAct) [PMID 24366439]; NDUFV1 (IntAct) [PMID 24366439]; NNT (IntAct) [PMID 24366439]; PDIA4 (IntAct) [PMID 24366439]; PHB1 (IntAct) [PMID 24366439]; PLAG1 (IntAct) [PMID 24366439]; PRDX4 (IntAct) [PMID 24366439]; PXMP2 (IntAct) [PMID 24366439]; RBP3 (IntAct) [PMID 24366439]; RPL7 (IntAct) [PMID 24366439]; SLC25A11 (IntAct) [PMID 24366439]; SLC27A5 (IntAct) [PMID 24366439]; SLC4A2 (IntAct) [PMID 24366439]; TMED10 (IntAct) [PMID 24366439]; TUBB1 (IntAct) [PMID 24366439]; UGT1A4 (IntAct) [PMID 24366439]; UGT1A7 (IntAct) [PMID 24366439]; UGT2B15 (IntAct) [PMID 24366439]; VDAC1 (IntAct) [PMID 24366439]; ZRANB1 (BioGRID) [PMID 35944360].